telomere maintenance
Homo sapiens, Harmonizome dataset GO Biological Process Annotations 2015

Any process that contributes to the maintenance of proper telomeric length and structure by affecting and monitoring the activity of telomeric proteins and the length of telomeric DNA. These processes includes those that shorten and lengthen the telomeric DNA sequences. (Gene Ontology, GO_0000723)

Link: http://amigo.geneontology.org/amigo/term/GO:0000723
Set type: biological process

Genes (61):
- ACD (ACD shelterin complex subunit and telomerase recruitment factor)
- APEX1 (apurinic/apyrimidinic endodeoxyribonuclease 1)
- ATM (ATM serine/threonine kinase)
- BLM (BLM RecQ like helicase)
- CNOT12 (CCR4-NOT transcription complex subunit 12)
- CTC1 (CST telomere replication complex component 1)
- DCLRE1B (DNA cross-link repair 1B)
- DCLRE1C (DNA cross-link repair 1C)
- DKC1 (dyskerin pseudouridine synthase 1)
- DNA2 (DNA replication helicase/nuclease 2)
- ERCC4 (ERCC excision repair 4, endonuclease catalytic subunit)
- FEN1 (flap structure-specific endonuclease 1)
- H3-4 (H3.4 histone, cluster member)
- LIG1 (DNA ligase 1)
- MRE11 (MRE11 double strand break repair nuclease)
- NBN (nibrin)
- NSMCE2 (NSE2 SUMO ligase component of SMC5/6 complex)
- PARP1 (poly(ADP-ribose) polymerase 1)
- PARP3 (poly(ADP-ribose) polymerase family member 3)
- PCNA (proliferating cell nuclear antigen)
- PIF1 (PIF1 5'-to-3' DNA helicase)
- PINX1 (PIN2 (TERF1) interacting telomerase inhibitor 1)
- POLA1 (DNA polymerase alpha 1, catalytic subunit)
- POLA2 (DNA polymerase alpha 2, accessory subunit)
- POLD1 (DNA polymerase delta 1, catalytic subunit)
- POLD2 (DNA polymerase delta 2, accessory subunit)
- POLD3 (DNA polymerase delta 3, accessory subunit)
- POLD4 (DNA polymerase delta 4, accessory subunit)
- POLE (DNA polymerase epsilon, catalytic subunit)
- POLE2 (DNA polymerase epsilon 2, accessory subunit)
- POT1 (protection of telomeres 1)
- PRIM1 (DNA primase subunit 1)
- PRIM2 (DNA primase subunit 2)
- PRKDC (protein kinase, DNA-activated, catalytic subunit)
- PTGES3 (prostaglandin E synthase 3)
- RAD50 (RAD50 double strand break repair protein)
- RAD51D (RAD51 paralog D)
- RFC1 (replication factor C subunit 1)
- RFC2 (replication factor C subunit 2)
- RFC3 (replication factor C subunit 3)
- RFC4 (replication factor C subunit 4)
- RFC5 (replication factor C subunit 5)
- RPA1 (replication protein A1)
- RPA2 (replication protein A2)
- RPA3 (replication protein A3)
- RTEL1 (regulator of telomere elongation helicase 1)
- SMC5 (structural maintenance of chromosomes 5)
- SMC6 (structural maintenance of chromosomes 6)
- SMG6 (SMG6 nonsense mediated mRNA decay factor)
- SP100 (SP100 nuclear body protein)
- STN1 (STN1 subunit of CST complex)
- TEP1 (telomerase associated protein 1)
- TERF1 (telomeric repeat binding factor 1)
- TERF2 (telomeric repeat binding factor 2)
- TERF2IP (TERF2 interacting protein)
- TERT (telomerase reverse transcriptase)
- TINF2 (TERF1 interacting nuclear factor 2)
- WRN (WRN RecQ like helicase)
- XRCC5 (X-ray repair cross complementing 5)
- XRCC6 (X-ray repair cross complementing 6)
- ZSCAN4 (zinc finger and SCAN domain containing 4)
